Organism: Macaca mulatta
Source: Gene Ontology annotations
Aspect: molecular function
Evidence codes: IEA electronic annotation

Genes annotated directly: enables, IEA (4):
- TAP1 (transporter 1, ATP binding cassette subfamily B member)
- TAP2 (transporter 2, ATP binding cassette subfamily B member)
- PSMB8 (proteasome 20S subunit beta 8)
- MAMU-DOB (major histocompatibility complex, class II, DO beta)

Further genes annotated to more specific terms (4):
- ABCB9 (ATP binding cassette subfamily B member 9)
- SLC15A1 (solute carrier family 15 member 1)
- SLC15A2 (solute carrier family 15 member 2)
- SLC15A4 (solute carrier family 15 member 4)

GO term: peptide transmembrane transporter activity
Enables the transfer of a peptide from one side of a membrane to the other.
Identifier: GO:1904680
Parent terms: is a transmembrane transporter activity
Child terms with annotated genes: peptide:proton symporter activity (3); ABC-type peptide transporter activity (5)
